Organism: Mus musculus
Source: miEAA, miRPathDB GO Biological process mature

microRNAs (4):
- mmu-miR-1a-3p
- mmu-miR-222-3p
- mmu-miR-16-5p
- mmu-miR-206-3p

microRNA set: aging
